HCN channel complex
Bos taurus, Gene Ontology annotations

A cation ion channel with a preference for K+ over Na+ ions, which is activated by membrane hyperpolarization, and consists of a tetramer of HCN family members. Some members of this family (HCN1, HCN2 and HCN4) are also activated when cAMP binds to their cyclic nucleotide binding domain (CNBD). Channel complexes of this family play an important role in the control of pacemaker activity in the heart.

Identifier: GO:0098855
Synonyms: K/Na hyperpolarization-activated cyclic nucleotide-gated channel complex; potassium/sodium hyperpolarization-activated cyclic nucleotide-gated channel complex
Parent terms: is a voltage-gated potassium channel complex
Aspect: cellular component
Evidence codes: IBA biological aspect of ancestor; IEA electronic annotation

Genes annotated directly (4):
- HCN4 (hyperpolarization activated cyclic nucleotide gated potassium channel 4): part of, IBA; IEA
- HCN1 (hyperpolarization activated cyclic nucleotide gated potassium channel 1): part of, IBA; IEA
- HCN2 (hyperpolarization activated cyclic nucleotide gated potassium and sodium channel 2): part of, IEA
- HCN3 (hyperpolarization activated cyclic nucleotide gated potassium channel 3): part of, IBA; IEA
